ubiquitin conjugating enzyme activity
Canis lupus familiaris, Gene Ontology annotations

Isoenergetic transfer of ubiquitin from one protein to another via the reaction X-ubiquitin + Y = Y-ubiquitin + X, where both the X-ubiquitin and Y-ubiquitin linkages are thioester bonds between the C-terminal glycine of ubiquitin and a sulfhydryl side group of a cysteine residue.

Identifier: GO:0061631
Parent terms: is a ubiquitin-protein transferase activity; is a ubiquitin-like protein conjugating enzyme activity
Aspect: molecular function
Evidence codes: IBA biological aspect of ancestor; IEA electronic annotation

Genes annotated directly (3):
- UBE2J1 (ubiquitin conjugating enzyme E2 J1): enables, IBA; IEA
- LOC119877539 (ubiquitin-conjugating enzyme E2 N): contributes to, IEA | enables, IBA; IEA
- UBE2J2 (ubiquitin conjugating enzyme E2 J2): enables, IBA; IEA

Genes annotated directly: enables, IBA (16):
A0A8I3N8B9, A0A8I3P4F1, A0A8I3PBI6, A0A8I3PGB2, A0A8I3PZ48, A0A8I3Q523, AKTIP, CDC34, LOC100856010, LOC111094434, LOC119863875, LOC476784, LOC607817, LOC607889, LOC609637, UBE2U

Genes annotated directly: enables, IEA; IBA (18):
A0A8I3N4L9, A0A8I3P206, A0A8I3PFH5, A0A8I3PP13, LOC102155658, LOC475563, UBE2B, UBE2C, UBE2D1, UBE2D2, UBE2E1, UBE2E2, UBE2H, UBE2K, UBE2L3, UBE2R2, UBE2S, UBE2Z

Genes annotated directly: enables, IEA (13):
- UBE2Q1 (ubiquitin conjugating enzyme E2 Q1)
- UBE2D3 (ubiquitin conjugating enzyme E2 D3)
- UBE2L6 (ubiquitin conjugating enzyme E2 L6)
- LOC119881515 (ubiquitin-conjugating enzyme E2 C-like)
- UBE2QL1 (ubiquitin conjugating enzyme E2 QL1)
- UBE2E3 (ubiquitin conjugating enzyme E2 E3)
- UBE2T (ubiquitin conjugating enzyme E2 T)
- UBE2O (ubiquitin conjugating enzyme E2 O)
- UBE2G1 (ubiquitin conjugating enzyme E2 G1)
- UBE2W (ubiquitin conjugating enzyme E2 W)
- UBE2A (ubiquitin conjugating enzyme E2 A)
- UBE2G2 (ubiquitin conjugating enzyme E2 G2)
- A0A8I3NFM1
